Organism: Macaca mulatta
Source: Gene Ontology annotations
Aspect: biological process
Evidence codes: IEA electronic annotation

Genes annotated directly (2):
- MYD88 (MYD88 innate immune signal transduction adaptor): involved in, IEA
- TLR5 (toll like receptor 5): involved in, IEA

GO term: toll-like receptor 5 signaling pathway
The series of molecular signals initiated by a ligand binding to toll-like receptor 5.
Identifier: GO:0034146
Synonyms: TLR5 signaling pathway; toll-like receptor 5 signalling pathway
Parent terms: is a cell surface toll-like receptor signaling pathway
